Organism: Homo sapiens
Source: Harmonizome dataset GeneRIF Biological Term Annotations
Set type: biological term
Association: gene-biological term associations from literature-supported statements describing functions of genes
Measurement: association by literature curation

Genes (38):
- CAPN1 (calpain 1)
- CAPN2 (calpain 2)
- DMD (dystrophin)
- DTNA (dystrobrevin alpha)
- DTNBP1 (dystrobrevin binding protein 1)
- DYSF (dysferlin)
- EDN3 (endothelin 3)
- FN1 (fibronectin 1)
- GPC1 (glypican 1)
- HLA-A (major histocompatibility complex, class I, A)
- HLA-B (major histocompatibility complex, class I, B)
- HSP90AA1 (heat shock protein 90 alpha family class A member 1)
- HSPG2 (heparan sulfate proteoglycan 2)
- IL17A (interleukin 17A)
- ITPR1 (inositol 1,4,5-trisphosphate receptor type 1)
- LTBP4 (latent transforming growth factor beta binding protein 4)
- MIR206 (microRNA 206)
- MMP2 (matrix metallopeptidase 2)
- MSTN (myostatin)
- MUC1 (mucin 1, cell surface associated)
- NR3C1 (nuclear receptor subfamily 3 group C member 1)
- PAMR1 (peptidase domain containing associated with muscle regeneration 1)
- PARP1 (poly(ADP-ribose) polymerase 1)
- PROM1 (prominin 1)
- SDC3 (syndecan 3)
- SGCG (sarcoglycan gamma)
- SNTA1 (syntrophin alpha 1)
- SPP1 (secreted phosphoprotein 1)
- SYNC (syncoilin, intermediate filament protein)
- SYNM (synemin)
- TERF1 (telomeric repeat binding factor 1)
- TGFBR2 (transforming growth factor beta receptor 2)
- TGM2 (transglutaminase 2)
- TIMP1 (TIMP metallopeptidase inhibitor 1)
- TIMP2 (TIMP metallopeptidase inhibitor 2)
- TRPV2 (transient receptor potential cation channel subfamily V member 2)
- UTRN (utrophin)
- VEGFA (vascular endothelial growth factor A)

Set: duchenne
